Organism: Mus musculus
Source: singleCellBase
Tissue: Mandibular arch

Markers, PMID 30638444 (2):
- Lhx2 (LIM homeobox protein 2)
- Tnnt1 (troponin T1, skeletal, slow)

Cell type: Mesoderm cells, Mandibular arch
Subtypes: Head mesoderm cells.
Papers: Hedgehog signaling patterns the oral-aboral axis of the mandibular arch
